positive regulation of corticotropin-releasing hormone secretion (GO:0051466)
Mus musculus, miEAA, GO Annotations indirect mature

microRNAs (2):
- mmu-miR-125b-5p
- mmu-miR-15a-5p
